# Hemoglobin SC Disease

Organism: Rattus norvegicus
Source: Rat Genome Database disease ontology annotations
Evidence codes: ISO sequence orthology

One of the sickle cell disorders characterized by the presence of both hemoglobin S and hemoglobin C. It is similar to, but less severe than sickle cell anemia.

Genes annotated directly (1):
- Hbb-b1 (hemoglobin, beta adult major chain): ISO from ClinVar PMID:11830454

Identifier: DOID:9006672
Synonyms: haemoglobin SC disease; Hb-S/Hb-C disease; Hb SC disease; hemoglobin SC diseases; SC disease; sickle cell hemoglobin C disease
Parent terms: is a sickle cell anemia
